Organism: Homo sapiens
Source: GenCC gene-disease validity submissions

Genes (1):
- TRPV4 (transient receptor potential cation channel subfamily V member 4): supportive (autosomal dominant, Orphanet) PMID:22526352 PMID:24830047

Disease: neuronopathy, distal hereditary motor, autosomal dominant 8
Identifier: MONDO:0010839
